Compounds and their targets, Probes & Drugs
Organism: Homo sapiens
Each line gives the genes, then the name.

SLC6A3 (covalent; biochemical pActivity 7.5) -> PD135460
SLC6A3 (covalent; biochemical pActivity 7.84) -> PD135459
SLC6A3 (covalent; biochemical pActivity 8.25) -> PD135682
SLC6A3 (inhibitor) -> altropane
SLC6A3 (inhibitor); DRD2 (agonist) -> FENCAMFAMIN
SLC6A3 (inhibitor); SLC6A2 (inhibitor); HTR1A (agonist) -> serdexmethylphenidate
SLC6A3 (inhibitor; biochemical pActivity 5.21); SLC6A7 (inhibitor; biochemical pActivity 7.74; cellular pActivity 7.75) -> CHEMBL3318586
SLC6A3 (inhibitor; biochemical pActivity 7.95; cellular pActivity 7.67) -> WIN35428
SLC6A3 (modulator; cellular pActivity 7.55) -> ioflupane
SLC6A3 (releasing agent; drug target); SLC18A2 (inhibitor; drug target); TAAR1 (agonist) -> lisdexamfetamine
SLC6A4 (biochemical pActivity 10.52) -> PD182121
SLC6A4 (biochemical pActivity 4.31); SLC6A3 (biochemical pActivity 5.52) -> BisfluoroModafinil
SLC6A4 (biochemical pActivity 4.4) -> PD057662
SLC6A4 (biochemical pActivity 4.6; cellular pActivity 6.77) -> escitalopram
SLC6A4 (biochemical pActivity 4.86); SLC6A3 (biochemical pActivity 4.38) -> PD179607
SLC6A4 (biochemical pActivity 4.95); SLC6A3 (biochemical pActivity 6.96); SLC6A2 (biochemical pActivity 6.14) -> D-166A
SLC6A4 (biochemical pActivity 5.0); SLC6A3 (biochemical pActivity 6.84; cellular pActivity 5.39); SLC6A2 (cellular pActivity 4.33) -> Methyl 2-(naphthalen-2-yl)benzoate
SLC6A4 (biochemical pActivity 5.04) -> N-methyl-N-Ethyltryptamine (oxalate)
SLC6A4 (biochemical pActivity 5.04); KCNH2 (biochemical pActivity 5.35; cellular pActivity 5.6); KCNJ1 (biochemical pActivity 7.19; cellular pActivity 7.08) -> CHEMBL2441437
SLC6A4 (biochemical pActivity 5.06) -> PD126540
SLC6A4 (biochemical pActivity 5.14); SLC18A2 (biochemical pActivity 5.18); SLC6A3 (biochemical pActivity 6.24) -> PD179277
SLC6A4 (biochemical pActivity 5.32); HRH3 (cellular pActivity 7.89) -> PD092394
SLC6A4 (biochemical pActivity 5.33); HTR1D (biochemical pActivity 6.4); HTR1B (biochemical pActivity 8.2) -> GMC 2-113
SLC6A4 (biochemical pActivity 5.33); SLC6A3 (biochemical pActivity 6.65) -> Methyl(1-phenylbutan-2-yl)amine
SLC6A4 (biochemical pActivity 5.41) -> OXAPROTILINE
SLC6A4 (biochemical pActivity 5.49) -> PD020238
SLC6A4 (biochemical pActivity 5.5); P2RX7 (antagonist; biochemical pActivity 8.1; cellular pActivity 7.85) -> JNJ-47965567
SLC6A4 (biochemical pActivity 5.55); SLC6A3 (biochemical pActivity 7.7); SIGMAR1 (biochemical pActivity 7.1) -> ICX5608943
SLC6A4 (biochemical pActivity 5.61); HCAR2 (cellular pActivity 7.89) -> MK 1903
SLC6A4 (biochemical pActivity 5.63); HRH3 (cellular pActivity 9.07) -> PD092378
SLC6A4 (biochemical pActivity 5.7); HRH3 (cellular pActivity 8.79) -> PD092388
SLC6A4 (biochemical pActivity 5.72); SLC6A3 (biochemical pActivity 7.64) -> WIN 35,065-2
SLC6A4 (biochemical pActivity 5.72); SLC6A3 (biochemical pActivity 7.64; cellular pActivity 7.48); SLC6A2 (biochemical pActivity 6.04) -> TROPARIL
SLC6A4 (biochemical pActivity 5.79); SLC6A2 (biochemical pActivity 5.41); SLC6A3 (biochemical pActivity 6.38) -> PD182192
SLC6A4 (biochemical pActivity 5.83); SLC6A2 (biochemical pActivity 7.4); SLC6A3 (biochemical pActivity 6.68) -> TAMETRALINE
SLC6A4 (biochemical pActivity 5.86); SLC6A3 (biochemical pActivity 7.78); SLC6A2 (biochemical pActivity 6.77) -> D-254C
SLC6A4 (biochemical pActivity 5.86); SLC6A3 (biochemical pActivity 7.86) -> ICX5609017
SLC6A4 (biochemical pActivity 5.87); SLC6A3 (biochemical pActivity 6.94) -> ICX5608819
SLC6A4 (biochemical pActivity 5.88); HRH3 (cellular pActivity 8.99) -> PD092362
SLC6A4 (biochemical pActivity 5.94); HRH3 (cellular pActivity 7.98) -> PD092376
